Organism: Canis lupus familiaris
Source: miRDB v6.0
Method: targets predicted by MirTarget, scored from 50 to 100; a score above 80 is most likely real

Predicted targets, score 80 to 90 (3):
- LOC608550 (ferritin heavy chain-like)
- DOCK5 (dedicator of cytokinesis 5)
- NRP2 (neuropilin 2)

Transcript models since retired from RefSeq, score 80 or more (5):
- XM_535289
- XM_014107546
- XM_003431554
- XM_014111007
- XM_014111008

microRNA: cfa-miR-8859a
